Bifid Nose With Or Without Anorectal And Renal Anomalies
Homo sapiens, Harmonizome dataset CTD Gene-Disease Associations

BNAR syndrome is a very rare multiple congenital anomaly syndrome characterized by a bifid nose (with bulbous nasal tip but not associated with hypertelorism) with or without the presence of anal defects (i.e. anteriorly placed anus, rectal stenosis or atresia) and renal dysplasia (unilateral or bilateral renal agenesis) and without intellectual disability. BNAR syndrome is phenotypically related to Fraser syndrome and oculotrichoanal syndrome (see these terms). (Orphanet Rare Disease Ontology, Orphanet_217266)

Link: http://ctdbase.org/detail.go?type=disease&acc=MESH:C567672
Set type: disease
Association: gene-disease associations by manual literature curation
Measurement: association by literature curation

Genes (1):
- FREM1 (FRAS1 related extracellular matrix 1)
